Organism: Arabidopsis thaliana
Source: Gene Ontology annotations
Aspect: molecular function
Evidence codes: IBA biological aspect of ancestor; IDA direct assay

Genes annotated directly (1):
- FAD2: enables, IDA PMID:8685264; IBA

GO term: omega-6 fatty acid desaturase activity
Catalysis of the introduction of an omega-6 double bond into the fatty acid hydrocarbon chain.
Identifier: GO:0045485
Parent terms: is a oxidoreductase activity, acting on paired donors, with incorporation or reduction of molecular oxygen
